# abnormal pharynx morphology

Organism: Mus musculus (genes given as human orthologs)
Source: Harmonizome dataset MPO Gene-Phenotype Associations
Set type: phenotype
Association: gene-phenotype associations from phenotyping studies of knockout mice
Measurement: association by various assays depending on phenotype

any structural anomaly in the passage between the mouth and the posterior nares and the larynx and esophagus (Mammalian Phenotype Ontology, MP_0002234)

Genes (12):
CHRD, DISP1, LAMB3, NKX2-3, NKX2-5, OTX2, PGAP1, SFN, SHH, SIM2, TBX1, TWSG1

Link: http://www.informatics.jax.org/searches/Phat.cgi?id=MP:0002234
